Organism: Caenorhabditis elegans
Source: Alliance of Genome Resources curated wild-type expression

Genes expressed here (42):
- ceh-48 (One cut domain family member): (L4 larva Ce, in situ reporter) PMID:32814896
- avr-15 (Ig-like domain-containing protein;Neurotransmitter-gated ion-channel transmembrane domain-containing protein): (Nematoda Life Stage, in situ reporter) PMID:9312045
- ceh-88 (Homeobox domain-containing protein): (L4 larva Ce, in situ reporter) PMID:32814896
- unc-62 (Homeobox protein unc-62): (L4 larva Ce, in situ reporter) PMID:32814896
- kvs-4 (BTB domain-containing protein;putative voltage-gated potassium channel subunit kvs-4): (Nematoda Life Stage, in situ reporter) PMID:26762178
- ceh-41 (Homeobox domain-containing protein): (L4 larva Ce, in situ reporter) PMID:32814896
- mig-13 (Abnormal cell migration protein 13): (larva Ce, in situ reporter) PMID:28677525; (Nematoda Life Stage, in situ reporter) PMID:10412978; 2 more
- egl-5 (Homeobox protein egl-5): (Nematoda Life Stage, in situ reporter) PMID:35226663; (L4 larva Ce, in situ reporter) PMID:32814896
- ceh-74 (Homeobox domain-containing protein): (L4 larva Ce, in situ reporter) PMID:32814896
- ceh-18 (Homeobox protein ceh-18;POU domain protein): (L4 larva Ce, in situ reporter) PMID:32814896
- lin-41 (Protein lin-41): (Nematoda Life Stage, expression assay) PMID:35622497
- unc-4 (Homeobox protein unc-4): (L4 larva Ce, expression assay) PMID:32814896
- itr-1 (Inositol 1,4,5-trisphosphate receptor itr-1): (L2 larva Ce, in situ reporter) PMID:28677525; (adult Ce, in situ reporter) PMID:28677525; 2 more
- zfh-2 (Zinc Finger and Homeobox;Zinc finger homeobox protein 4;Zinc finger protein): (L4 larva Ce, expression assay) PMID:32814896
- ser-2 (G-protein coupled receptors family 1 profile domain-containing protein;Tyramine receptor Ser-2): (Nematoda Life Stage, in situ reporter) PMID:14568548; (Nematoda Life Stage, in situ reporter) PMID:33378642
- ceh-30 (Homeobox protein ceh-30): (L4 larva Ce, in situ reporter) PMID:32814896
- ceh-89 (Homeodomain-only protein): (L4 larva Ce, expression assay) PMID:32814896
- nsy-7 (Transcription factor nsy-7): (L4 larva Ce, in situ reporter) PMID:32814896
- sng-1 (Synaptogyrin homolog 1): (Nematoda Life Stage, in situ reporter) PMID:21689733
- acr-2 (Acetylcholine receptor subunit beta-type acr-2): (Nematoda Life Stage, in situ reporter) PMID:33378642
- ceh-82 (Homeobox domain-containing protein): (L4 larva Ce, in situ reporter) PMID:32814896
- srd-4 (G protein-coupled receptor): (Nematoda Life Stage, in situ reporter) PMID:29293491
- ceh-100 (Homeobox domain-containing protein): (L4 larva Ce, expression assay) PMID:32814896
- glr-4 (GLutamate Receptor family (AMPA)): (larva Ce, in situ reporter) PMID:28677525; (adult Ce, in situ reporter) PMID:28677525
- rap-2 (small monomeric GTPase): (Nematoda Life Stage, in situ reporter) PMID:30063210
- cho-1 (High-affinity choline transporter 1): (Nematoda Life Stage, in situ reporter) PMID:26705699
- ptl-1 (Microtubule-associated protein): (Nematoda Life Stage, in situ reporter) PMID:18807071
- ace-2 (Carboxylic ester hydrolase): (Nematoda Life Stage, in situ reporter) PMID:26705699
- plx-1 (Sema domain-containing protein): (Nematoda Life Stage, in situ reporter) PMID:23439119
- nmgp-1 (Neuronal Membrane GlycoProtein): (adult hermaphrodite Ce, in situ reporter) PMID:34816431
- ceh-58 (Homeobox domain-containing protein): (L4 larva Ce, expression assay) PMID:32814896
- unc-53 (Adapter protein unc-53;Calponin-homology (CH) domain-containing protein): (Nematoda Life Stage, in situ reporter) PMID:12091307
- ceh-39 (Homeobox protein ceh-39): (L4 larva Ce, in situ reporter) PMID:32814896
- unc-8 (Degenerin unc-8): (Nematoda Life Stage, in situ reporter) PMID:33378642
- unc-17 (Vesicular acetylcholine transporter unc-17): (Nematoda Life Stage, in situ reporter) PMID:26705699
- coq-8 (Atypical kinase coq-8, mitochondrial): (Nematoda Life Stage, in situ reporter) PMID:16412698
- ceh-44 (Homeobox protein cut-like ceh-44): (L4 larva Ce, expression assay) PMID:32814896
- sra-36 (G_PROTEIN_RECEP_F1_2 domain-containing protein): (larva Ce, in situ reporter) PMID:28677525; (adult Ce, in situ reporter) PMID:28677525; 1 more
- srb-16 (Serpentine receptor class beta-16): (Nematoda Life Stage, in situ reporter) PMID:29293491
- ceh-21 (Homeobox protein ceh-21): (L4 larva Ce, in situ reporter) PMID:32814896
- ceh-20 (Homeobox protein ceh-20): (L4 larva Ce, expression assay) PMID:32814896
- ceh-38 (Homeobox protein ceh-38;One cut domain family member): (L4 larva Ce, in situ reporter) PMID:32814896

Structure: DA9
Ventral cord motor neurons, innervate dorsal muscles
Identifier: WBbt:0004857
Parent terms: is a DA neuron; is a preanal ganglion neuron
